GO term: glycine cleavage complex
Species: Pseudomonas aeruginosa PAO1
Database: Gene Ontology annotations
Description: A protein complex that catalyzes the reversible oxidation of glycine. In E. coli, it has four components: dihydrolipoamide dehydrogenase, glycine dehydrogenase (decarboxylating), lipoyl-GcvH-protein and aminomethyltransferase, also known as L, P, H, and T.
Identifier: GO:0005960
Synonyms: glycine cleavage system; glycine decarboxylase complex; glycine dehydrogenase (decarboxylating) complex; glycine synthase complex
Parent terms: is a oxidoreductase complex; is a transferase complex
Aspect: cellular component
Evidence codes: IEA electronic annotation

Genes annotated directly: part of, IEA (5):
- gcvT
- PA4796 (hypothetical protein)
- gcvH2 (glycine cleavage system protein H)
- gcvT2 (glycine cleavage system protein T2)
- gcvH1 (glycine cleavage system protein H)
